GO term: bicoid mRNA localization
Species: Drosophila melanogaster
Database: Gene Ontology annotations
Description: Any process in which bicoid mRNA is transported to and maintained within the oocyte as part of the specification of the anterior/posterior axis.
Identifier: GO:0045450
Synonyms: bicoid mRNA localisation; establishment and maintenance of bicoid mRNA localization
Parent terms: is a intracellular mRNA localization involved in anterior/posterior axis specification; part of oocyte anterior/posterior axis specification
Aspect: biological process
Evidence codes: IEA electronic annotation; IEP expression pattern; IMP mutant phenotype; NAS non-traceable author statement; TAS traceable author statement

Genes annotated directly (11):
- Sry-delta (Serendipity delta): involved in, IMP PMID:17268469
- Vps36 (Vacuolar protein sorting 36): involved in, IMP PMID:17268469
- Grip75 (Grip75): involved in, IMP PMID:23213433
- msps (mini spindles): involved in, IMP PMID:15530399
- lsn (larsen): involved in, IMP PMID:17268469
- exu (exuperantia): involved in, TAS PMID:10449356; TAS PMID:11700288; IMP PMID:1684934; TAS PMID:1716553; 5 more
- egl (egalitarian): involved in, IMP PMID:27017624
- stau (staufen): involved in, TAS PMID:11700288; TAS PMID:7681599
- swa (swallow): involved in, NAS PMID:10449356; TAS PMID:11700288; NAS PMID:12446149; TAS PMID:1684934; 2 more
- Grip128 (Grip128): involved in, IMP PMID:16971473
- Vps25 (Vacuolar protein sorting 25): involved in, IMP PMID:17268469

Shown not to apply (2):
- Grip71 (Grip71): involved in, IMP PMID:23213433
- btz (barentsz): involved in, IMP PMID:11481346
